Organism: Danio rerio
Source: Alliance of Genome Resources disease annotations
Evidence codes: IEA electronic annotation

Associated genes (37):
- ahcy (adenosylhomocysteinase): implicated via orthology, IEA based on Ahcy (Rno), SAH1 (Sce)
- apoea (apolipoprotein Ea): marker via orthology, IEA based on Apoe (Rno)
- apoeb (apolipoprotein Eb): marker via orthology, IEA based on Apoe (Rno)
- atp1a1a.1 (ATPase Na+/K+ transporting subunit alpha 1a, tandem duplicate 1): marker via orthology, IEA based on Atp1a1 (Rno)
- atp1a1a.2 (ATPase Na+/K+ transporting subunit alpha 1a, tandem duplicate 2): marker via orthology, IEA based on Atp1a1 (Rno)
- atp1a1a.3 (ATPase Na+/K+ transporting subunit alpha 1a, tandem duplicate 3): marker via orthology, IEA based on Atp1a1 (Rno)
- atp1a1a.4 (ATPase Na+/K+ transporting subunit alpha 1a, tandem duplicate 4): marker via orthology, IEA based on Atp1a1 (Rno)
- atp1a1a.5 (ATPase Na+/K+ transporting subunit alpha 1a, tandem duplicate 5): marker via orthology, IEA based on Atp1a1 (Rno)
- atp1a1b (ATPase Na+/K+ transporting subunit alpha 1b): marker via orthology, IEA based on Atp1a1 (Rno)
- atp1a2a (ATPase Na+/K+ transporting subunit alpha 2a): marker via orthology, IEA based on Atp1a2 (Rno)
- cbsa (cystathionine beta-synthase a): marker via orthology, IEA based on Cbs (Rno) | implicated via orthology, IEA based on CBS (Hsa); IEA based on Cbs (Mmu)
- cbsb (cystathionine beta-synthase b): marker via orthology, IEA based on Cbs (Rno) | implicated via orthology, IEA based on CBS (Hsa); IEA based on Cbs (Mmu)
- ccl35.2 (chemokine (C-C motif) ligand 35, duplicate 2): marker via orthology, IEA based on Ccl2 (Rno)
- ccl38.1 (chemokine (C-C motif) ligand 38, duplicate 1): marker via orthology, IEA based on Ccl2 (Rno)
- ccl38.6 (chemokine (C-C motif) ligand 38, duplicate 6): marker via orthology, IEA based on Ccl2 (Rno)
- cxcl8b.3 (C-X-C motif chemokine ligand 8b, tandem duplicate 3): marker via orthology, IEA based on CXCL1 (Hsa)
- dyrk1aa (dual-specificity tyrosine-(Y)-phosphorylation regulated kinase 1A, a): marker via orthology, IEA based on Dyrk1a (Rno)
- dyrk1ab (dual-specificity tyrosine-(Y)-phosphorylation regulated kinase 1A, b): marker via orthology, IEA based on Dyrk1a (Rno)
- ece1 (endothelin converting enzyme 1): implicated via orthology, IEA based on Ece1 (Rno)
- ednraa (endothelin receptor type Aa): marker via orthology, IEA based on Ednra (Rno)
- ednrab (endothelin receptor type Ab): marker via orthology, IEA based on Ednra (Rno)
- f8 (coagulation factor VIII, procoagulant component): implicated via orthology, IEA based on F8 (Rno)
- g6pd (glucose-6-phosphate dehydrogenase): marker via orthology, IEA based on G6pd (Rno)
- gpx1a (glutathione peroxidase 1a): marker via orthology, IEA based on Gpx1 (Rno)
- gpx1b (glutathione peroxidase 1b): marker via orthology, IEA based on Gpx1 (Rno)
- gria1a (glutamate ionotropic receptor AMPA type subunit 1a): implicated via orthology, IEA based on Gria1 (Rno)
- gria1b (glutamate ionotropic receptor AMPA type subunit 1b): implicated via orthology, IEA based on Gria1 (Rno)
- grin2aa (glutamate ionotropic receptor NMDA type subunit 2A a): implicated via orthology, IEA based on Grin2a (Rno)
- grin2ba (glutamate ionotropic receptor NMDA type subunit 2B a): implicated via orthology, IEA based on Grin2b (Rno)
- grin2bb (glutamate ionotropic receptor NMDA type subunit 2B b): implicated via orthology, IEA based on Grin2b (Rno)
- icam3 (intercellular adhesion molecule 3): marker via orthology, IEA based on Icam1 (Rno)
- mthfr (methylenetetrahydrofolate reductase (NAD(P)H)): implicated via orthology, IEA based on MTHFR (Hsa)
- mtr (5-methyltetrahydrofolate-homocysteine methyltransferase): implicated via orthology, IEA based on MTR (Hsa)
- ngfa (nerve growth factor a (beta polypeptide)): marker via orthology, IEA based on Ngf (Rno)
- ngfb (nerve growth factor b (beta polypeptide)): marker via orthology, IEA based on Ngf (Rno)
- si:ch73-208g10.1 (si:ch73-208g10.1): marker via orthology, IEA based on Icam1 (Rno)
- sod2 (superoxide dismutase 2, mitochondrial): marker via orthology, IEA based on Sod2 (Rno)

Further genes annotated to more specific terms (11):
mmadhcb, hcfc1b, mmachc, thap11, cth, mtrr, mmadhca, lmbrd1, cthl, hcfc1a, prdx1

Disease: hyperhomocysteinemia
An amino acid metabolic disorder that involves an abnormally large level of homocysteine in the blood.
Identifier: DOID:9279
Synonyms: homocysteinemia; homocysteine, total plasma, elevated; hyperhomocysteinaemia; hyperhomocysteinemias
Parent terms: is a Vitamin B Deficiency; is a Malabsorption Syndromes; is a amino acid metabolic disorder
Child terms with annotated genes: cystathioninuria (2); homocystinuria (14)
